Organism: Homo sapiens
Source: Harmonizome dataset CCLE Cell Line Gene Mutation Profiles
Set type: cell line
Association: gene-cell line associations by mutation of gene in cell line
Measurement: gene mutation by hybrid capture sequencing

Genes (88):
- ADAM28 (ADAM metallopeptidase domain 28)
- ADGRG4 (adhesion G protein-coupled receptor G4)
- AKAP12 (A-kinase anchoring protein 12)
- ALPK1 (alpha kinase 1)
- AURKC (aurora kinase C)
- BIRC2 (baculoviral IAP repeat containing 2)
- BIRC6 (baculoviral IAP repeat containing 6)
- BLM (BLM RecQ like helicase)
- BRIP1 (BRCA1 interacting DNA helicase 1)
- BTG1 (BTG anti-proliferation factor 1)
- CARS1 (cysteinyl-tRNA synthetase 1)
- CEP43 (centrosomal protein 43)
- CHRNA5 (cholinergic receptor nicotinic alpha 5 subunit)
- CLTCL1 (clathrin heavy chain like 1)
- COL14A1 (collagen type XIV alpha 1 chain)
- CPAMD8 (C3 and PZP like alpha-2-macroglobulin domain containing 8)
- CREB3L2 (cAMP responsive element binding protein 3 like 2)
- CTBP2 (C-terminal binding protein 2)
- CYLD (CYLD lysine 63 deubiquitinase)
- DACH1 (dachshund family transcription factor 1)
- DPYD (dihydropyrimidine dehydrogenase)
- EGF (epidermal growth factor)
- EP300 (EP300 lysine acetyltransferase)
- EPHA6 (EPH receptor A6)
- ETV1 (ETS variant transcription factor 1)
- FGFR3 (fibroblast growth factor receptor 3)
- FLI1 (Fli-1 proto-oncogene, ETS transcription factor)
- FMN2 (formin 2)
- FN1 (fibronectin 1)
- FOXP1 (forkhead box P1)
- GRIA3 (glutamate ionotropic receptor AMPA type subunit 3)
- GUCY2C (guanylate cyclase 2C)
- HDAC6 (histone deacetylase 6)
- HIF1A (hypoxia inducible factor 1 subunit alpha)
- HNF1A (HNF1 homeobox A)
- ILK (integrin linked kinase)
- KAT6B (lysine acetyltransferase 6B)
- KLK7 (kallikrein related peptidase 7)
- KMT2C (lysine methyltransferase 2C)
- LAMA1 (laminin subunit alpha 1)
- LMTK2 (lemur tail kinase 2)
- MAMDC4 (MAM domain containing 4)
- MAP3K14 (mitogen-activated protein kinase kinase kinase 14)
- MAP3K21 (mitogen-activated protein kinase kinase kinase 21)
- MCL1 (MCL1 apoptosis regulator, BCL2 family member)
- MCM3AP-AS1 (MCM3AP antisense RNA 1)
- MET (MET proto-oncogene, receptor tyrosine kinase)
- MYLK (myosin light chain kinase)
- MYO18B (myosin XVIIIB)
- NACA (nascent polypeptide associated complex subunit alpha)
- NCAM1 (neural cell adhesion molecule 1)
- NEK4 (NIMA related kinase 4)
- NFIA (nuclear factor I A)
- NPM1 (nucleophosmin 1)
- NPR1 (natriuretic peptide receptor 1)
- NR1H2 (nuclear receptor subfamily 1 group H member 2)
- NUMA1 (nuclear mitotic apparatus protein 1)
- PAX3 (paired box 3)
- PGR (progesterone receptor)
- PI4KB (phosphatidylinositol 4-kinase beta)
- PIK3C2A (phosphatidylinositol-4-phosphate 3-kinase catalytic subunit type 2 alpha)
- PIK3C2G (phosphatidylinositol-4-phosphate 3-kinase catalytic subunit type 2 gamma)
- PMS1 (PMS1 homolog 1, mismatch repair system component)
- PPP1R3A (protein phosphatase 1 regulatory subunit 3A)
- PRDM16 (PR/SET domain 16)
- PRKCA (protein kinase C alpha)
- PRKG2 (protein kinase cGMP-dependent 2)
- PTCH1 (patched 1)
- PTEN (phosphatase and tensin homolog)
- RASGRF1 (Ras protein specific guanine nucleotide releasing factor 1)
- RECQL4 (RecQ like helicase 4)
- RIMS2 (regulating synaptic membrane exocytosis 2)
- ROBO2 (roundabout guidance receptor 2)
- RPS6KL1 (ribosomal protein S6 kinase like 1)
- SS18 (SS18 subunit of BAF chromatin remodeling complex)
- STAT5A (signal transducer and activator of transcription 5A)
- STK31 (serine/threonine kinase 31)
- TAF1L (TATA-box binding protein associated factor 1 like)
- TEC (tec protein tyrosine kinase)
- TGFB2 (transforming growth factor beta 2)
- TLK1 (tousled like kinase 1)
- TMEM123 (transmembrane protein 123)
- TP63 (tumor protein p63)
- TRPS1 (transcriptional repressor GATA binding 1)
- TTBK1 (tau tubulin kinase 1)
- TTN (titin)
- VEGFA (vascular endothelial growth factor A)
- VEGFC (vascular endothelial growth factor C)

Set: SNU466
cell line derived from central_nervous_system (Cancer Cell Line Encyclopedia)
